Toll-like receptor 2-Toll-like receptor 6 protein complex
Homo sapiens, Gene Ontology annotations

A heterodimeric protein complex containing Toll-like receptor 2 (TLR2) and Toll-like receptor 6 (TLR6).

Identifier: GO:0035355
Synonyms: TLR2-TLR6 protein complex; TLR2:TLR6 heterodimer; TLR6:TLR2 complex; toll-like receptor TLR6:TLR2 heterodimeric complex
Parent terms: is a plasma membrane signaling receptor complex
Aspect: cellular component
Evidence codes: IBA biological aspect of ancestor; IDA direct assay; IEA electronic annotation; IPI physical interaction

Genes annotated directly (2):
- TLR6 (toll like receptor 6): part of, IDA PMID:16880211; IPI PMID:23155421; IBA; IEA
- TLR2 (toll like receptor 2): part of, IDA PMID:16880211; IDA PMID:19931471; IPI PMID:23155421
